GO term: deoxycytidyl transferase activity
Species: Homo sapiens
Database: Gene Ontology annotations
Description: Catalysis of the insertion of a dCMP residue opposite a template abasic site in DNA.
Identifier: GO:0017125
Parent terms: is a nucleotidyltransferase activity
Aspect: molecular function
Evidence codes: IBA biological aspect of ancestor; IDA direct assay; IEA electronic annotation; IMP mutant phenotype; TAS traceable author statement

Genes annotated directly (1):
- REV1 (REV1 DNA directed polymerase): enables, IDA PMID:10536157; IDA PMID:11278384; IMP PMID:16263170; TAS; 2 more
